cell adhesion mediated by integrin
Drosophila melanogaster, Gene Ontology annotations

The attachment of a cell, either to another cell or to an underlying substrate such as the extracellular matrix, via an integrin, a heterodimeric adhesion receptor formed by the non-covalent association of particular alpha and beta subunits.

Identifier: GO:0033627
Synonyms: cell adhesion mediated by integrin complex
Parent terms: is a cell adhesion
Aspect: biological process
Evidence codes: IBA biological aspect of ancestor; IDA direct assay; IEA electronic annotation; IMP mutant phenotype; ISS sequence or structural similarity

Genes annotated directly (21):
- Abi (Abelson interacting protein): involved in, IMP PMID:20937809
- Arpc1 (Actin-related protein 2/3 complex, subunit 1): involved in, IMP PMID:20937809
- Arpc4 (Actin-related protein 2/3 complex, subunit 4): involved in, IMP PMID:20937809
- Cyfip (Cytoplasmic FMR1 interacting protein): involved in, IMP PMID:20937809
- Hem (HEM-protein): involved in, IMP PMID:20937809
- if (inflated): involved in, IMP PMID:19879257; IDA PMID:7924982; IDA PMID:7972082; IMP PMID:8898242
- ItgaPS4 (Integrin alphaPS4 subunit): involved in, ISS
- ItgaPS5 (Integrin alphaPS5 subunit): involved in, ISS
- Itgbn (Integrin betanu subunit): involved in, ISS; IBA
- LanA (Laminin A): involved in, IDA PMID:7972082; IEA
- LanB1 (LanB1): involved in, IMP (part of imaginal disc-derived wing morphogenesis) PMID:34496252; IDA PMID:7972082; IEA
- LanB2 (Laminin B2): involved in, IDA PMID:7972082
- mew (multiple edematous wings): involved in, IDA PMID:7972082; IMP PMID:8898242
- mys (myospheroid): involved in, IMP PMID:19879257; IMP PMID:27884932; IMP (part of imaginal disc-derived wing morphogenesis) PMID:34496252; IDA PMID:7924982; 2 more
- plx (pollux): involved in, IDA PMID:8654926
- rhea (rhea): involved in, IMP PMID:19879257
- SCAR (SCAR): involved in, IMP PMID:20937809
- scb (scab): involved in, ISS
- Tig (Tiggrin): involved in, IDA PMID:7924982; IDA PMID:7972082
- Tsp (Thrombospondin): involved in, IMP PMID:17314133
- tx (taxi): involved in, IMP PMID:21215259
